MP_DECREASED_BRAIN_WEIGHT
Mus musculus, MSigDB 2026.2.Mm, Mammalian Phenotype Ontology

lower than average weight of the brain

Exact source: MP:0002175

Members (109):
Slc1a4, Dnajc30, Slc2a1, Htra2, Pikfyve, Fbxo41, Adcy3, Tkt, Zfyve26, Bckdk, Pole4, Zfp521, Ubqln4, Rabl2, Negr1, Tg, Ppt1, Dusp8, Ckb, Hap1, Cacna2d2, Gpc1, Hdac2, Tert, Ctsf,
Sfrp1, Kif14, Cav1, Mecp2, Ube3a, Cdk5rap2, Minpp1, Rnf10, Ncald, Cpap, Pah, Ghr, Sp9, Msi2, Zfp462, Nde1, Ass1, Trim67, Otx1, Snph, Chmp1a, Gnpat, Cers1, Emx1, Trmt10a,
Pqbp1, App, Atxn1, Csmd3, Akt3, Pogz, Aspm, Ppt2, Sbf1, Rbfox3, Scn1a, Ssbp2, Thoc2, Dedd, Plppr4, Dyrk1a, Lama2, Clp1, Peli1, Rspo1, Wdr62, Cyp27a1, Zdhhc13, Shh, Hfe,
Gkn2, Pdcd6ip, Mir124a-1hg, Mbd1, Kifbp, Rere, B4galt2, Hsd17b2, Eef1d, Sirt1, Ncaph2, Atr, Spg11, Vcp, Syn2, Npc1, Cit, Ogt, Mir124a-1, Nrdc, Ccdc92, Cep55, Aldh4a1, Cep135, Myt1l,
Trappc9, Cpt1c, Grn, Tcf4, Zdhhc17, Copb2, Foxg1, Pfdn5, Sun1
